Organism: Rattus norvegicus
Source: Gene Ontology annotations
Aspect: molecular function
Evidence codes: IEA electronic annotation; ISO sequence orthology

Genes annotated directly (2):
- Cyp26a1 (cytochrome P450, family 26, subfamily a, polypeptide 1): enables, IEA; ISO
- Cyp26b1 (cytochrome P450, family 26, subfamily b, polypeptide 1): enables, IEA

GO term: all-trans retinoic acid 18-hydroxylase activity
Catalysis of the reaction: all-trans-retinoate + O2 + reduced [NADPH--hemoprotein reductase] = all-trans-18-hydroxyretinoate + H+ + H2O + oxidized [NADPH--hemoprotein reductase].
Identifier: GO:0062183
Parent terms: is a monooxygenase activity
